# protein import into nucleus

Organism: Homo sapiens
Source: Harmonizome dataset GO Biological Process Annotations 2015
Set type: biological process

The directed movement of a protein from the cytoplasm to the nucleus. (Gene Ontology, GO_0006606)

Genes (69):
KPNA6, RANBP2, CFL1, EGF, TRPS1, SIX2, TSC2, TCF7L2, KPNB1, TGFB2, NOP58, FYB1, MAPK1, PPP1R10, STAT3, HES1, FGF9, PDIA3, KPNA5, RANBP17, TOB1, F2R, NUP214, PPP3CA, JAK2,
RAN, RERE, RPAIN, IPO7, RPL23, SYK, IPO11, PML, LMNA, HIKESHI, SNUPN, DRD1, IPO9, PTTG1IP, ZFYVE9, PHIP, PIK3R1, JAK3, KPNA1, SPRN, TGFB3, NCKIPSD, TMCO6, TGFB1, ING1,
HTT, KPNA4, NUP155, AGT, IPO13, KPNA3, CBLB, TPR, SPTBN1, MCM3AP, TXNIP, KPNA7, NUP93, DAG1, IPO5, PRICKLE1, JUN, TNPO3, KPNA2

Link: http://amigo.geneontology.org/amigo/term/GO:0006606
